Organism: Homo sapiens
Source: Enrichr library DSigDB
Set type: genes related to a drug: targets, kinase assay hits, perturbation signatures and literature links
Resource: http://tanlab.ucdenver.edu/DSigDB/DSigDBv1.0/

Genes (35):
- ABCG2 (ATP binding cassette subfamily G member 2 (JR blood group))
- ACR (acrosin)
- AHR (aryl hydrocarbon receptor)
- ALB (albumin)
- ATAD5 (ATPase family AAA domain containing 5)
- CASP3 (caspase 3)
- CD4 (CD4 molecule)
- CYP1A2 (cytochrome P450 family 1 subfamily A member 2)
- CYP2C8 (cytochrome P450 family 2 subfamily C member 8)
- CYP3A4 (cytochrome P450 family 3 subfamily A member 4)
- DHODH (dihydroorotate dehydrogenase (quinone))
- DRD1 (dopamine receptor D1)
- DRD2 (dopamine receptor D2)
- EREG (epiregulin)
- HSPB1 (heat shock protein family B (small) member 1)
- HTT (huntingtin)
- IL27 (interleukin 27)
- IL4 (interleukin 4)
- IL6 (interleukin 6)
- MMP14 (matrix metallopeptidase 14)
- MMP9 (matrix metallopeptidase 9)
- MTR (5-methyltetrahydrofolate-homocysteine methyltransferase)
- MTX1 (metaxin 1)
- NFE2L2 (NFE2 like bZIP transcription factor 2)
- NFKB2 (nuclear factor kappa B subunit 2)
- NR0B1 (nuclear receptor subfamily 0 group B member 1)
- PITX1 (paired like homeodomain 1)
- RAB9A (RAB9A, member RAS oncogene family)
- SENP6 (SUMO specific peptidase 6)
- SENP7 (SUMO specific peptidase 7)
- SENP8 (SUMO peptidase family member, NEDD8 specific)
- SMN1 (survival of motor neuron 1, telomeric)
- SMN2 (survival of motor neuron 2, centromeric)
- TDP1 (tyrosyl-DNA phosphodiesterase 1)
- TNF (tumor necrosis factor)

Gene set: leflunomide BOSS
